mmu-miR-291a-5p
Mus musculus, RegNetwork

Targets (526):
Brpf3, Golim4, Mff, Vps13b, Phf20l1, Kdsr, Actr3, Mbnl2, Celf2, Cpeb2, Acbd3, BC003331, Efna4, Pskh1, Scn10a, Ap4e1, Brca1, Bcap29, Myo1b, Mapre2, Naa30, Cntn4, Id2, Cul2, Glycam1,
Dazap2, Ubn1, Ereg, F3, Ikzf3, Fam169a, Klf9, Syt5, Wasl, Nfe2l1, Dyrk1a, Srgap2, Nox4, Ash2l, Gcn1, Atrnl1, Oxsr1, G3bp2, B4galt3, Ldlrad3, Sash1, Ppp1r1c, Omg, Sptssa, Zfp518b,
Dlg5, Nek3, Adam22, Ebf3, Sat1, Golm2, Fndc3b, Acap3, St8sia1, Kcnd3, Pik3r3, Dicer1, Fem1b, Ppp2r2b, Sos1, Fut8, Cyp51, BC049635, Tcf4, Fam163a, Lepr, Pcm1, Trps1, Abl1, Ostf1,
Cul5, Gna13, Tfcp2l1, Ube2n, Kif26b, Ccne2, Jade1, Krit1, Rock2, 2310022B05Rik, Ide, Tnrc6a, Smim45, Prok2, Tenm4, Ctnnbip1, Cxxc4, Sema3a, Nxnl2, Pdgfd, Mtmr3, Ncaph, Rap2b, Dcaf7, Ppp4r2,
Aamp, Hmgn5, Il22ra2, Rai2, Acss3, Copz1, Glra2, Otud5, Fmn1, Sowaha, Saysd1, Clca2, Ccn2, Sec14l1, Zfp148, Hnrnpr, Arf4, Gnal, Gng12, Nfia, Fam120a, Cdca7l, Eea1, Nkrf, Fosl1,
Scml2, AI837181, Nsmce4a, Hspa13, Phactr3, S1pr1, Ppp3cb, Mbtps1, Tia1, Slc44a5, Grin2b, Mup2, Lbp, Cc2d1b, Lsamp, Svil, Kcnd2, Cep192, Syncrip, Vps13c, Rag1, Phf1, Atxn10, Nup58, Rcan3,
Foxp2, Creld2, Zfx, Scamp1, Fam76b, Tpm3, E2f1, Map3k8, Birc6, Nfatc2, Cntn3, Ar, Snhg11, Tent2, Srsf11, Il1b, Pip5k1a, Psen1, Mup11, Chtop, Sf3b1, Rhov, Gm6498, Samtor, Ubqln2,
Mup1, Aff4, Tacc1, Dlc1, Gmeb2, Samd4, Dpp8, Mitf, Zmat3, Setd7, Fgl2, Atg5, Slc10a7, Mospd1, Cd24a, Nxph1, L1cam, Cox17, Mb21d2, Paxip1, Srsf4, Seh1l, Cacna2d1, Elovl3, Fut4,
Dpyd, Bcl9, Slc41a1, Hey1, Glce, Zeb2, Slc4a7, Morf4l1, Slc6a2, B230219D22Rik, Celf1, Cd93, Sostdc1, Tram1, Pak3, Dpp10, Hnrnpa2b1, Arl5a, Gprc5b, Rc3h2, Ccdc47, Rptn, Vps26a, Polr3e, Nr6a1,
Qki, Khdrbs3, Tgfbr3, Tssk2, Thsd7a, Pabir2, Ehd3, Lrig2, Ubqln1, Kat6a, Pkd2l2, Gpat3, Zfp91, Sestd1, Fhip1a, Dsg3, Hacd2, Zfand6, Tbcel, Ywhag, Rab28, Washc4, Il10, Rev3l, Trim9,
Tmem39b, Zfp831, Lrrtm1, Slc7a11, Ank3, Cast, Pik3ca, Tmem116, Cnksr3, Mtus1, Mbip, Myzap, Eomes, Kcnj6, Phf7, Papola, Uba2, Cd320, Galnt12, Rpgrip1l, Pbx1, Agtr2, Atxn1, Klhl29, Hectd2,
Nectin2, Mindy2, Pitx2, Prmt8, Sbno1, Trim41, Zw10, Tgfbr1, Sfmbt2, Mbtps2, Fgb, Psd3, Ankrd44, Il17rd, Tent4a, Fam13c, Pde7a, Ccdc85a, Hnrnpc, Sptssb, Erbin, Eif5b, Tgfa, Cyria, Nos3,
Tbl1xr1, Il2rg, Nhp2, Dcx, Son, Uspl1, Caap1, Nfatc3, BC030336, Zcchc2, Mbtd1, Zfp704, Rad54l2, Hnrnpm, Bzw1, Myo5b, Sall1, Armcx6, Sap130, Xpnpep1, Mtch2, Smad5, Adcyap1, Slc2a1, Atf2,
Bcl11b, Olig3, Rasa2, Slitrk1, Daxx, Pak5, Cpsf6, Rhoq, Aadat, Ptprf, Cxxc5, Flna, Agps, Lhfp, Ywhah, Zfr, Apaf1, Pim1, Zfp423, Med13l, Brd1, Hmga1, Fam53a, Mapk8ip2, Mospd2,
Sema5a, Pax3, Nup93, Creb1, 4930503E14Rik, Pam, Slc4a10, Wdr37, Slf2, Zbtb44, Polr1h, Ccdc32, Slc25a14, Mxi1, Gpatch2, Idh1, Dtnb, Mia2, Ddx10, Rragd, Tcerg1, Ncoa2, Hapstr1, Rabgap1l, Dlx2,
Ints6l, Cdc73, Pias2, Siglec1, Ubxn1, Ptar1, Ca10, Stx12, Foxp1, Jag1, Nasp, AI597468, Abca1, Hsd11b2, Nlk, Serpinb7, Klhl28, Kat2b, Naa25, Foxj3, Elavl1, 1700025G04Rik, Rab3c, Dad1, Retnla,
4933409K07Rik, Klhl2, Tmcc1, Ubr3, Ddx50, Stim2, Hdac9, Klhdc8b, Rbbp8, Relch, Elk1, Mageb18, Mapk7, Bri3, Cks1b, Phtf2, Zbtb24, Pou3f3, Sec31a, Rbbp7, Adra1b, Cpa4, Klrg2, Zfp281, Fyttd1,
Lypd3, Kcnip4, Efna2, Celf4, Rcc1, Gcc2, Stambpl1, Has2, Arhgap26, Hs2st1, Csnk2a1, Lif, Morc4, Pip4k2a, Negr1, Gda, Was, Prpf39, Ascc2, Jph4, Kbtbd2, Lhfpl4, Tial1, Rad23a, Zbtb37,
App, Zbtb34, Shq1, Ttc39b, Spink5, Yy1, Bbx, Adamts19, Gabpb1, Mtdh, Smtn, Nf1, AU019823, Satb1, Epha7, Sez6l2, Mal2, Alx1, Gmfb, Dynlt3, Lamp2, Bri3bp, Kpnb1, Zc3hc1, Med1,
Rab21, Ythdf3, Gosr1, Slc4a11, Rnf145, Rgs3, Ankib1, Sec62, Syngr1, Nrf1, Nhsl3, Dock4, Ptprg, Scn9a, Fndc1, Uqcrfs1, Sin3a, Acer3, Cdc42bpa, Camta1, Frmd6, Stag1, Spcs2, Chmp5, Laptm5,
Smad1, Rab3b, Mgarp, Slc35d3, Tent4b, Hoxd8, Elavl4, Dyrk4, Trim2, Gas2l3, Socs3, Elavl2, Xpo7, Dcun1d3, Ppp1r9a, Hycc1, Zmynd11, Med12l, Atl2, Gria3, Crk, N4bp2l1, Snx30, Slc4a3, Krcc1,
Cnot12
